Organism: Gallus gallus
Source: Gene Ontology annotations
Aspect: biological process
Evidence codes: IEA electronic annotation

Genes annotated directly (1):
- NPM2 (nucleophosmin/nucleoplasmin 2): involved in, IEA

Further genes annotated to more specific terms (20):
LOC121107539, MEIOC, ZAR1L, NPR2, KMT2D, TDRD5, PLD6, TDRD1, RBP4, NPPC, TDRKH, DCAF13, MOS, RAB24, YTHDC2, TDRD7, WASHC5, TTR, YTHDF2, ZAR1

GO term: oocyte differentiation
The process in which a relatively unspecialized immature germ cell acquires the specialized features of a mature female gamete.
Identifier: GO:0009994
Synonyms: oocyte cell differentiation
Parent terms: is a developmental process involved in reproduction; is a cell differentiation; part of oogenesis
Child terms with annotated genes: oocyte development (20)
